Thyroid Male 60-69
Homo sapiens, Enrichr library GTEx Tissues V8 2023

Set type: genes expressed above or below average in a tissue or tissue sample
Resource: https://gtexportal.org/home/

Up-regulated or higher (100):
AMELY, ATP13A4, BMP8A, C16orf89, CLN5, COL23A1, CPQ, CRABP1, CRYGN, CYTH2, DAPK2, DIO1, DIO2, DRC11, DUOX2, EPOR, EXOC3L2, FGFRL1, FOXE1, FREM2, FSCN2, GAL3ST3, GLCCI1, GOLGA8B, GOLGA8M,
GRK1, HHEX, HIRA, HOOK3, IFT140, INPP5J, IVD, IYD, KATNAL2, KCNC3, KCNJ16, KLHL14, LCN12, LIPG, LIPI, LPCAT2, LRP2, LRRC75B, MGAT4C, MPPED2, MROH1, MSANTD2, MT1F, MUC15, NKX2-1,
OR2A1, OR2T8, PABPC1L, PAX8, PBX4, PDE8B, PKHD1L1, PLA2G6, PLA2R1, PLEKHG4B, PLEKHH1, PLVAP, PRTG, RCBTB1, RECQL5, RGL3, RHPN1, RTN4RL2, S100A5, SALL1, SALL4, SCX, SHISA2, SLC12A8, SLC16A11,
SLC25A29, SLC26A4, SLC26A7, SLC4A11, SLC4A5, SLC5A3, SLC5A8, SNX1, SNX22, SUCNR1, TBL1Y, TCERG1L, TFF3, TG, TLE6, TPMT, TPO, TSHR, WDR72, WDR86, ZBED2, ZNF114, ZNF486, ZNF804B, ZNF90
